Gene group: NUAK family kinases (NUAK)
Species: Homo sapiens
Database: HGNC gene groups
Description: References: PMID:23873311.
Identifier: HGNC group 2136
Parent terms: subgroup of CAMK-like family

Members (2):
- NUAK2 (NUAK family kinase 2)
- NUAK1 (NUAK family kinase 1)
